# EPHB1 (EPH receptor B1)

Organism: Homo sapiens
Source: KEA3, ARCHS4.coexp library
Content: genes co-expressed with the kinase across public RNA-seq samples

Co-expressed genes (300):
ABAT ABI2 ACTL6B ADCY2 ADCYAP1R1 ADGRB3 ADGRL3 ADGRV1 AFF2 AKAP6 AMPH ANK2 APBA1 APBA2 APBB1 APC APC2 APLP1 ARNT2 ASTN1 ASXL3 ATAT1 ATCAY ATL1 ATP1B2
ATP6V0E2 AUTS2 B3GAT1 B4GAT1 BASP1 BEX1 BEX4 BLCAP BRD3 BRINP1 BRSK2 CACNG7 CADM1 CADM4 CCDC184 CD200 CDH2 CDH4 CDH8 CDK5R1 CDO1 CELF3 CELF4 CELF5 CHD7
CKB CLASP2 CLIP3 CNIH2 CNTFR CNTNAP2 CRISPLD1 CRMP1 CSPG5 CSRNP3 CTNNA2 CTNND2 CXADR DCC DCLK1 DCLK2 DISP3 DNAJC18 DNER DPYSL2 DPYSL3 DPYSL4 DPYSL5 DRAXIN DYNC1I2
EDNRB ELAVL2 ELAVL3 ELAVL4 ENHO ENO2 EPHA3 FABP7 FAM181B FAM229B FEZ1 FGFBP3 FNBP1L FSD1 FSD1L FXYD6 FZD3 GABBR2 GAP43 GDAP1 GDAP1L1 GDI1 GET1 GNAO1 GNG2
GNG3 GPC2 GPM6A GPM6B GRIA1 GSTA4 H3-3A HDAC2 HECW1 HMGCR HMGCS1 HSBP1 HSDL1 ID4 IFT81 ILDR2 INA ING4 ISLR2 JAKMIP2 JAM2 JPT1 KCNH7 KCNK10 KCNN3
KIAA0408 KIDINS220 KIF1B KIF21A KIF21B KIF3A KIF3C KIF5C KIFAP3 KLC1 LHX2 LIN7A LINGO1 LIX1 LRRC49 LRRC4C LRRN2 LRRN3 LSAMP LY6H LYPD1 MACROH2A2 MAGED1 MAGED2 MAGED4
MAGED4B MAGEH1 MAP1B MAP2 MAP6 MAPK10 MAPT MARCHF6 MARCKSL1 MATCAP1 MEGF10 MLLT11 MN1 MORN4 MPPED2 MSANTD3-TMEFF1 MSMO1 MYEF2 MYO16 MYT1L NAP1L3 NCAM1 NCAN NDN NDRG4
NFASC NGRN NKAIN4 NLGN1 NMNAT2 NOVA1 NPAS3 NREP NRXN2 NSG1 NSG2 NTM NTRK2 NTRK3 NUDT11 OAZ2 PAK3 PAK5 PBX1 PCBP4 PCDHA6 PCDHB2 PCDHGB6 PFN2 PGM2L1
PHF21B PHYHIPL PIANP PIK3R3 PJA1 PKIA PLPPR1 PLPPR2 PMP2 PNMA1 PNMA2 PNMA8A POU3F2 POU3F3 POU3F4 PPFIA2 PPP2R2B PRR36 PSD2 PTN PTPRD PTPRO PTPRZ1 QKI RALYL
RBFOX2 RCN2 REEP1 REEP2 RFX3 RFX4 RGMA RND2 ROBO1 RTN1 RTN3 RUFY3 RUNX1T1 SALL3 SBK1 SCD5 SCHIP1 SCN3A SEMA5B SEPTIN3 SEZ6L SLC17A6 SLC1A3 SLIT1 SLITRK1
SLITRK2 SNCAIP SOX11 SOX2 SOX4 SOX6 SRGAP3 ST8SIA1 ST8SIA2 STMN1 STMN2 STMN4 STOX2 SV2A SYBU SYT11 SYT4 TAFA5 TAGLN3 TCAF1 TCEAL7 TENM4 TERF2IP TMEM169 TMEM178B
TMEM35A TMEM59L TMSB15A TRIM2 TRO TSPAN3 TTC3 TTYH1 TUBA1A TUBB2A TUBB2B TUBB3 UBE2E3 UCHL1 USP11 VAT1L WDR47 WSB1 XKR4 YWHAQ ZC2HC1A ZCCHC12 ZFHX4 ZNF292 ZNF536
